Organism: Homo sapiens
Source: Enrichr library Enrichr Users Contributed Lists 2020
Set type: gene lists contributed by users
Resource: https://maayanlab.cloud/Enrichr

Genes (57):
AQP5, PSG3, PSG6, SCGB2A2, RPS26P11, GPC1, SERPINB4, FABP5P3, EMP2, SERPINB3, PSG9, AHNAK2, FABP5, SELENBP1, PSG7, DNAJC15, SLC4A11, ID1, RPS26, CEACAM6, DDIT4, KRT19, EPAS1, KRT4, SDC1,
ID3, PSG1, SACK1A, NWD1, PRSS23, ALDH1A1, LMO4, AHNAK, SCGB2A1, GCLC, CKB, HSPA1B, MALL, GSTP1, MSMB, S100A14, MYH14, LYPD2, CEACAM1, WFDC2, MUC16, S100A4, PSG8, PSG4, VSTM2L,
SPRR1B, CEACAM5, CEACAM7, ATP6AP1, ALDH3A1, FGFBP1, CSTA

Gene set: ciliated control Vs COPD
